Organism: Homo sapiens
Source: ChEA3 tissue library, adipose
Content: genes co-expressed with the factor in samples of this tissue

Co-expressed genes (300):
EPSTI1, CMPK2, RIGI, OAS2, RSAD2, IFIH1, PARP9, DDX60, MX2, SAMD9L, OAS3, IFITM1, RTP4, MX1, IFI16, IFI44, HERC6, PARP14, HERC5, IFIT3, IFIT1, IFI44L, DTX3L, IFIT2, IFIT5,
IFI35, IRF9, TRIM21, B2M, XAF1, TAP2, NMI, OAS1, PHF11, PITPNB, CLIC2, CLEC2B, SAMD9, PARP12, PNRC2, MLKL, RNF138, PCNP, KBTBD2, STAT1, EIF2AK2, TDRD7, ADGRL4, UBE2L6, UBXN4,
ELF1, HLA-E, IL15, RASA2, IL33, PTGES3, SMNDC1, CTSO, MYD88, AVPR1A, GBP2, GPR160, PLSCR4, GBP1, N4BP2L1, TBC1D15, AP1S2, SLFN11, CASP4, PSMB8, APOL1, IFNGR1, ELOVL7, ANKRD10, DDX60L,
CLDND1, BNIP2, USP12, PRKAR1A, HECA, CDK17, CD274, FCHO2, FBXL3, ADAR, LRRC70, ELK3, ITM2B, FANCL, CPNE8, PTPN12, AIDA, APOL3, TAP1, DEK, HSD17B11, PHF10, SH3BGRL, RALB, DHX58,
PLEKHF2, RAP1B, IFNAR1, ETS2, RAB27A, SREK1IP1, LRCH1, SWAP70, IPMK, PCGF5, CNOT8, WIPF1, RP11-1094M14.8, RBM7, LPAR6, TRIM34, CD2AP, FLI1, GIPC2, FZD6, CCDC82, DYNLT3, CSGALNACT2, ARL13B, MCTP1,
KCTD12, UBE2J1, TNFSF10, HLA-B, USPL1, IL13RA1, SYPL1, PRKAA1, ISG15, SPARCL1, LPCAT2, HLA-DRA, UBL3, UPP1, IQCB1, SEPTIN10, LITAF, ENPP4, ENPP2, HLA-DPA1, MARCHF7, NFYB, TGFA, SFPQ, CRY1,
KLF6, TDP2, HHEX, MAP3K8, TSLIG3B, C1S, CCL8, SHFL, ARGLU1, KLF10, TAGLN2, ARL6IP6, GABPA, SRSF7, MYCT1, METTL14, TGFBR2, CEP57, BCAP29, IFI27, GPBP1, CEP120, CAB39, ZNRF2, LRCH2,
MARCHF1, RNF146, SP100, GPCPD1, SAMSN1, TIA1, SRSF11, C1RL, HMGN4, CALM2, THAP12, C4orf33, PALM2AKAP2, AGFG1, TENT2, G2E3, WTAP, TM6SF1, LMBRD1, S1PR1, LRRC40, ANXA1, FAR1, PDCD1LG2, SLC11A2,
METTL4, CREBL2, WSB1, FGL2, SEC62, PELI2, AC069282.6, SACM1L, AC005517.3, PAXBP1, THOC1, RBM22, FEZ2, PCMTD2, HMGB1, CCDC68, SELENOP, CYYR1, TANK, EMP1, TLL1, FYRD1, HLA-DOA, YPEL5, RBBP6,
MXI1, PAPOLA, FAM133B, TM9SF3, KLF11, GIMAP2, HEXB, RBM26, ZNF22, HNRNPH3, LUC7L2, CLK1, ERP44, CMPK1, CXCL11, BTN2A1, ZDHHC17, SLU7, GIMAP5, KL, NOD1, GNB1, EOGT, PPT1, RYK,
TXNIP, PLA1A, RNF19A, IFITM3, SENP6, ZRANB2, IFNAR2, ACKR1, EVI2A, TMEM123, IKZF5, TRMT13, MAN1A1, PAK2, F3, ARRDC4, STAT2, PPP1CB, CD74, CWC25, PCMTD1, EMCN, MEAF6, TM4SF18, ZNF10,
CSF2RB, RHOQ, LRRCC1, ARHGAP19, OTUD1, SGCB, WARS1, STX7, NR2C1, ETS1, CALCOCO2, HELZ2, PSMB9, MORF4L1, SMC5, HNRNPH1, HNMT, ZNF24, ZDHHC6, SPATA13, SPCS2, MYL12A, NEK3, ITGB3BP, SNRPA1

Transcription factor: PLSCR1 (phospholipid scramblase 1)
